# PMC11373733-ABR-13-34_Suppl1.pdf-263-ZNF682_ZNF682

Organism: Homo sapiens
Source: Harmonizome dataset Rummagene Transcription Factor Associations 2026
Set type: transcription factor
Association: gene-transcription factor associations from automated text-mining of biomedical literature
Measurement: association by text-mining

Genes (32):
AMY2B, ARL6IP4, BANP, C1orf52, CCDC183, CDC16, CLASRP, CRB2, D2HGDH, ERMARD, FAM229A, GLMN, GPAT4, HMCES, HMGN1, IK, KLKB1, LSMEM1, MRPL28, NDUFV3, NUDT17, POFUT2, SAP25, TAF1C, TCERG1,
TMEM138, UCP3, UTP6, WDR54, WDR74, WTAP, ZNF226

Study: PMC11373733
